Gene list: Acute monoblastic leukemia
Species: Homo sapiens
Database: Enrichr library Rare Diseases GeneRIF ARCHS4 Predictions
Set type: genes associated with a disease
Resource: https://www.ncbi.nlm.nih.gov/gene/about-generif

Genes (200):
ACSL1, ADA2, ADAM8, ADCY7, ADGRE2, ADGRE5, ALOX5, AMPD3, AOAH, AP5B1, APOBR, AQP9, ARAP1, ARHGAP27, ARHGAP30, ARHGAP4, ARHGAP45, ARHGEF2, ARRB2, BCL3, C3AR1, C5AR1, CCR1, CCR5, CD300LB,
CD4, CD53, CD68, CEBPB, CFP, CHST11, CHST15, CSF1R, CSF2RB, CSK, CTSS, CTSZ, CYBA, CYBB, CYTH1, CYTH4, DENND4B, DNM2, DOCK2, DOCK8, DOK3, EFHD2, EHBP1L1, EHD1, ELF4,
ELL, EMILIN2, EVI2B, FBRS, FCGR2C, FCGRT, FERMT3, FGR, FMNL1, FOSL2, GAK, GBP2, GMIP, GNAI2, GPR84, GPSM3, GRK2, GRK6, GRN, HCK, HCLS1, HELZ2, HK3, HLA-A, HLA-B,
HLA-E, IFI30, IFNGR2, IGF2R, IL10RA, IL17RA, IL6R, IRF5, ISY1-RAB43, ITGAM, ITGAX, KDM6B, KLF13, LAPTM5, LCP1, LCP2, LGALS9, LILRA6, LILRB1, LILRB2, LILRB3, LITAF, LRRC25, LSP1, LYN,
MAN2B1, MAP3K3, MAPKAPK2, MCL1, MGAT1, MPEG1, MYO1F, MYO1G, MYO9B, N4BP1, NADK, NBEAL2, NCF1, NCF1B, NCF1C, NCF2, NCF4, NCKAP1L, NFAM1, NFKB1, NFKB2, NINJ1, NLRC5, NOD2, NPL,
NRROS, OGFR, OSCAR, PARVG, PIK3AP1, PIK3R5, PILRA, PLCB2, PLEKHO1, PLEKHO2, PPM1M, PPP1R18, PRKCD, PSAP, PTAFR, PTPN6, PTPRE, PTPRJ, RAB35, RAPGEF1, RASSF5, RELB, RELT, RHOG, RIN3,
RNF19B, RPS6KA1, SBNO2, SECTM1, SH3BP1, SHKBP1, SIGLEC9, SIPA1, SIRPA, SLC15A3, SLC43A2, SLC6A6, SMAP2, SPI1, SQOR, STAT6, STK40, STX11, STXBP2, SUN2, TAP1, TBXAS1, TCIRG1, TEP1, TGFB1,
THEMIS2, TLN1, TLR2, TLR4, TLR8, TMEM127, TNFAIP2, TNFRSF14, TNFRSF1B, TNIP1, TOM1, TRAPPC10, TRAPPC14, TRIM25, TYK2, TYMP, UNC93B1, VASP, VSIR, WAS, WDR81, WIPF1, XPO6, ZC3H12A, ZNF710
